# prelimbic area

Organism: Mus musculus
Source: Alliance of Genome Resources curated wild-type expression
Aspect: anatomical structure

Genes expressed here (11):
- Gad1 (glutamate decarboxylase 1): (TS28, immunohistochemistry) PMID:37311798
- Dmrt2 (doublesex and mab-3 related transcription factor 2): (TS28, RNA in situ) PMID:41630050
- Sst (somatostatin): (TS28, immunohistochemistry) PMID:37311798
- Srr (serine racemase): (TS28, RNA in situ) PMID:37311798
- Lhx6 (LIM homeobox protein 6): (TS28, RNA in situ) PMID:37311798
- Grin1 (glutamate receptor, ionotropic, NMDA1 (zeta 1)): (TS28, RNA in situ) PMID:37311798
- Grn (granulin): (TS28, knock-in reporter) PMID:20737593; (TS28, immunohistochemistry) PMID:20737593
- Lsamp (limbic system-associated membrane protein): (TS28, RNA in situ) PMID:24633737
- Rbfox3 (RNA binding protein, fox-1 homolog (C. elegans) 3): (TS28, immunohistochemistry) PMID:26961959
- Pvalb (parvalbumin): (TS28, immunohistochemistry) PMID:37311798
- Slc29a4 (solute carrier family 29 (nucleoside transporters), member 4): (TS28, RNA in situ) PMID:17408864

Identifier: EMAPA:36447
Parent terms: part of neocortex
